small molecule transport: decreased (calcium(2+))
Saccharomyces cerevisiae S288C, Saccharomyces Genome Database phenotype annotations

Parent terms: is a small molecule transport: decreased

Genes whose perturbation gives this phenotype (5):
- SMF1 (divalent metal ion transporter SMF1): null, homozygous diploid, low-metal minimal medium | hydrogen peroxide (5mM), decrease in H2O2-induced cytosolic Ca2+ accumulation; Ca2+ fluctuation measured by aequorin luminesc PMID:30678234
- CSG2 (mannosylinositol phosphorylceramide synthase regulatory subunit): null, classical genetics, increased calcium levels in the endoplasmic reticulum of the null mutant, using the ER calcium probe PMID:37349354; null, classical genetics, nitrogen starvation, increased calcium levels in the endoplasmic reticulum using the ER calcium probes Stt3-jGCaMP7c, ind PMID:37349354
- YVC1 (Yvc1p): null, homozygous diploid, low-metal minimal medium | hydrogen peroxide (5mM), decrease in H2O2-induced cytosolic Ca2+ accumulation; Ca2+ fluctuation measured by aequorin luminesc PMID:30678234
- CCH1 (calcium channel protein CCH1): null, classical genetics, oleandrin (100ng/ml), reduction in the oleandrin-dependent elevation in cytosolic Ca2+ concentration PMID:32957533
- MID1 (Mid1p): null, classical genetics, oleandrin (100ng/ml), reduction in the oleandrin-dependent elevation in cytosolic Ca2+ concentration PMID:32957533
